# negative regulation of ubiquitin protein ligase activity (GO:1904667)

Organism: Drosophila melanogaster
Source: FlyEnrichr library GO Biological Process GeneRIF Predicted zscore
Set type: genes predicted for the term from their co-expression with genes already linked to it

Genes (11):
- Sym (Symplekin)
- nito (spenito)
- Nup154 (Nucleoporin 154kD)
- Polr2A (RNA polymerase II subunit A)
- BubR1 (Bub1-related kinase)
- dx (deltex)
- Spc105R (Spc105-related)
- woc (without children)
- CoRest (CoRest)
- jumu (jumeau)
- pds5 (precocious dissociation of sisters 5)
